Organism: Drosophila melanogaster
Source: FlyBase phenotype annotations (phenotypic class, or the anatomical structure affected)

Genes whose perturbation gives this phenotype (2):
- Fmr1 (Fragile X messenger ribonucleoprotein 1): Fmr1<Δ113M> PMID:15964283; Fmr1<EP3517> PMID:15964283; Fmr1<B55> PMID:15964283
- Rac1 (Rac1): Rac1<J11> PMID:15964283

Phenotype: ventral adult lateral neuron
